assembly of large subunit precursor of preribosome
Candida albicans SC5314, Gene Ontology annotations

The aggregation, arrangement and bonding together of a set of components to form the large subunit precursor of the preribosome.

Identifier: GO:1902626
Synonyms: preribosome, large subunit precursor formation
Parent terms: is a protein-RNA complex assembly; part of ribosomal large subunit assembly
Aspect: biological process
Evidence codes: IBA biological aspect of ancestor

Genes annotated directly (1):
- CAALFM_CR07080WA (translation initiation factor 6): involved in, IBA
